Organism: Drosophila melanogaster
Source: Alliance of Genome Resources curated wild-type expression

Genes expressed here (6):
- Gad1 (Glutamic acid decarboxylase 1): (adult stage, in situ reporter) PMID:38402616; (adult stage, in situ reporter) PMID:18803813; 3 more
- kra (krasavietz): (adult stage, in situ reporter) PMID:17289577
- lilli (lilliputian): (adult stage, in situ reporter) PMID:17289577
- per (period): (first instar larval stage, in situ reporter) PMID:31641138
- speck (speck): (adult stage, immunohistochemistry) PMID:32955431
- VGAT (Vesicular GABA Transporter): (adult stage, in situ reporter) PMID:30799021; (adult stage, immunohistochemistry) PMID:20435823; 2 more

Further genes annotated to more specific terms (83):
elav, AstA-R1, Sxl, NetB, NetA, VGlut, DIP-theta, dac, FMRFa, Lim1, ftz, sNPF, lov, MsR1, 5-HT2A, l(1)sc, hth, nan, DIP-epsilon, Lcch3, Delta, ort, fkh, amn, spdo,
sim, Dop1R1, Hn, SLC5A11, bsh, ap, Ten-a, numb, Optix, nAChRalpha4, DIP-gamma, ChAT, CG2162, CG42458, nAChRalpha5, DIP-delta, Dll, Chi, ccb, Rdl, AstA, CG15236, hec, btl, gcm,
5-HT7, Nmdar2, zld, drk, vvl, en, oc, PyK, cv-c, DIP-eta, DIP-beta, MsR2, ct, mbl, 5-HT1A, Alp4, GluClalpha, Poxn, Wnt4, dsx, Ddc, HLH3B, GABA-B-R2, fru, nAChRalpha7,
VAChT, Sema1a, ey, pdm3, Lim3, nAChRbeta1, D, cas

Structure: GABAergic neuron
Any neuron (FBbt:00005106) that is capable of some gamma-aminobutyric acid secretion, neurotransmission (GO:0061534).
Identifier: FBbt:00007228
Synonyms: GABA-ergic neuron
Parent terms: is a neuron
Child terms with annotated genes: adult GABAergic neuron (71); larval GABAergic neuron (21)
